proline:proton symporter activity (GO:0005297)
Homo sapiens, miEAA, GO Annotations indirect mature

microRNAs (66):
hsa-miR-6872-3p, hsa-miR-15a-3p, hsa-miR-6507-5p, hsa-miR-6825-5p, hsa-miR-5186, hsa-miR-4478, hsa-miR-7160-5p, hsa-miR-665, hsa-miR-922, hsa-miR-6880-5p, hsa-miR-4722-5p, hsa-miR-1226-3p, hsa-miR-4719, hsa-miR-7847-3p, hsa-miR-6086, hsa-miR-6851-5p, hsa-miR-4733-5p, hsa-miR-6808-5p, hsa-miR-6746-5p, hsa-miR-485-5p, hsa-miR-4530, hsa-miR-1295b-3p, hsa-miR-3944-5p, hsa-miR-3689d, hsa-miR-603,
hsa-miR-4756-3p, hsa-miR-5704, hsa-miR-1827, hsa-miR-1227-3p, hsa-miR-6771-5p, hsa-miR-6840-3p, hsa-miR-6767-3p, hsa-miR-4649-5p, hsa-miR-143-5p, hsa-miR-1228-5p, hsa-miR-4259, hsa-miR-571, hsa-miR-3929, hsa-miR-767-5p, hsa-miR-362-3p, hsa-miR-219a-1-3p, hsa-miR-550b-2-5p, hsa-miR-6893-5p, hsa-miR-18a-5p, hsa-miR-6516-5p, hsa-miR-4649-3p, hsa-miR-6729-5p, hsa-miR-4537, hsa-miR-203b-3p, hsa-miR-606,
hsa-miR-455-3p, hsa-miR-4717-5p, hsa-miR-4768-3p, hsa-miR-6884-5p, hsa-miR-6499-3p, hsa-miR-377-5p, hsa-miR-329-3p, hsa-miR-6134, hsa-miR-381-5p, hsa-miR-940, hsa-miR-3941, hsa-miR-8485, hsa-miR-634, hsa-miR-500a-5p, hsa-miR-3671, hsa-miR-3147
